Organism: Rattus norvegicus
Source: Rat Genome Database disease ontology annotations
Evidence codes: ISO sequence orthology

Genes annotated directly (1):
- Gdf6 (growth differentiation factor 6): ISO from OMIM; ISO from ClinVar PMID:18425797

Disease: multiple synostoses syndrome 4
A multiple synostoses syndrome that is characterized by fusion of carpal and tarsal bones, as well as conductive hearing loss and that has material basis in heterozygous mutation in the GDF6 gene on chromosome 8q22.
Identifier: DOID:0081320
Synonyms: SYNS4
Parent terms: is a multiple synostoses syndrome
